BL580 (MDC1)
Homo sapiens, Harmonizome dataset NURSA Protein Complexes

Set type: protein complex
Association: protein-protein complex associations by identification of protein in complex recovered using IP-MS
Measurement: protein complex by immuno-precipitation followed by mass spectrometry

Genes (384):
ABCF1, ACTB, ACTC1, ACTL6A, ACTN4, AIMP1, AKAP8, ALDOA, ALYREF, ANXA2, AP1S1, ARF1, ARMC7, AVEN, BABAM2, BACC1, BCAS2, BRCC3, BRD7, BRIX1, C12orf43, C8orf33, CALML5, CAPZA1, CAPZB,
CCT4, CCT7, CD2AP, CDC42EP4, CDC5L, CDC73, CETN2, CHTOP, CLASP2, CLTC, COIL, COPZ1, CPSF3, CPSF6, CSE1L, CSNK2A1, CSNK2A2, CSTA, CSTF3, DCD, DDB1, DDX17, DDX18, DDX21, DDX23,
DDX24, DDX39A, DDX3X, DDX3Y, DDX46, DDX5, DDX50, DDX51, DDX52, DEK, DHX15, DHX8, DHX9, DIDO1, DKC1, DNM2, DNTTIP1, EBNA1BP2, ECT2, EEF1A1, EEF1A2, EEF1B2P3, EFCAB13, EFTUD2, EIF2S1,
EIF4A2, EIF4A3, EIF5B, ELAVL1, ELOA, ELOB, ELOC, EPPK1, EPRS1, ERCC3, EXOSC1, EXOSC10, EXOSC2, EXOSC3, EXOSC4, EXOSC6, EXOSC7, EXOSC8, EXOSC9, FAM161B, FBL, FDFT1, FIBP, FIP1L1, FLNA,
FLNB, FRG1, FSAF1, GAPDH, GATAD2A, GLYR1, GNL3L, GPATCH4, GTF2H3, GTF2I, GTF3C2, GTF3C3, GTF3C4, H1-1, H1-10, H1-3, H2AC8, H2BC10, H4C16, HCFC1, HDAC1, HEATR1, HIPK3, HMGA1, HNRNPA0,
HNRNPA1, HNRNPA2B1, HNRNPA3, HNRNPAB, HNRNPC, HNRNPD, HNRNPK, HNRNPM, HNRNPR, HNRNPU, HSP90AA1, HSP90AB1, HSP90B1, HSPA1B, HSPA1L, HSPA4, HSPA5, HSPA6, HSPA8, HSPA9, HSPB1, HSPD1, IFI16, ILF2, ILF3,
IQGAP1, JUP, KIF23, KIF4B, KNOP1, KPNA1, KPNA2, LARS1, LAS1L, LIG3, LMNA, LUC7L3, LYAR, MAD1L1, MARS1, MATR3, MDC1, MKI67, MRE11, MTA1, MTA2, MTREX, MVP, MYBBP1A, MYO1F,
NAT10, NBN, NCKAP5, NHP2, NIFK, NOLC1, NONO, NOP10, NOP2, NOP56, NOP58, NPM1, NUCLEOLIN, NUMA1, NUP153, NUP155, NUSAP1, NXF1, ORC1, PARP1, PBRM1, PCBP1, PCBP2, PCMT1, PGK1,
PHF6, PINX1, PLRG1, PNO1, POLDIP3, POLR1A, POLR1B, POLR1C, POLR1D, POLR1G, POLR2H, PPFIBP2, PPIB, PPP1CC, PPP2CA, PRDX1, PRKDC, PRPF4, PRPF40A, PRPF6, PRRC2A, PSIP1, PSMB3, PSMC6, PSME3,
PTBP1, PUF60, PWP2, RAB14, RAB1B, RACGAP1, RAD50, RARS1, RAVER1, RBM14, RBM15, RBM25, RBM28, RBM39, RBMXL1, RFC1, RFC2, RFC3, RFC4, RFC5, RIF1, RPL10, RPL10A, RPL11, RPL13,
RPL13A, RPL14, RPL17P39, RPL18, RPL18A, RPL18P4, RPL19, RPL21, RPL22, RPL23, RPL23A, RPL24, RPL27, RPL27A, RPL28, RPL29, RPL3, RPL30, RPL31, RPL32, RPL35, RPL35A, RPL36, RPL4, RPL5,
RPL6, RPL7, RPL7A, RPL8, RPL9, RPLP0, RPLP1, RPLP2, RPS13, RPS14, RPS15, RPS15A, RPS16, RPS17, RPS19, RPS2, RPS23, RPS24, RPS27A, RPS3, RPS3A, RPS4X, RPS6, RPS7, RPS8,
RPS9, RRP1, RUVBL2, S100A7, S100A9, SARNP, SART1, SART3, SCAF4, SEPTIN2, SEPTIN9, SERBP1, SF3A1, SF3B1, SF3B2, SF3B3, SFPQ, SH3KBP1, SLTM, SMARCA1, SMARCA4, SMARCA5, SMARCC1, SMARCC2, SMC3,
SND1, SNRNP200, SNRNP70, SNRPA1, SNRPB2, SNRPD2, SNRPD3, SNRPE, SNRPF, SNRPN, SPATS2, SPTAN1, SPTBN1, SRP14, SRSF7, SUB1, SUPT16H, SYNCRIP, TAF5, TARDBP, TBL3, TCOF1, TERF2IP, THOC6, TKT,
TMPO, TOGARAM1, TOP1, TOP1MT, TOP2A, TOP2B, TOPBP1, TP53BP1, TPR, TRIM28, TRIP12, TSR1, TUBA1B, TUBA3E, TUBA4A, TUBB, TUBB4B, TUBGCP2, TUBGCP3, U2AF1, U2AF2, UGT1A6, UIMC1, UPF3B, USP39,
VIM, WDR3, WDR36, WDR5, WDR82, WRNIP1, XRCC5, XRCC6, YBX1
